retina hyperplasia
Mus musculus (genes given as human orthologs), Harmonizome dataset MPO Gene-Phenotype Associations

overdevelopment or increased size, usually due an increased number of cells in the thin layer of neural tissue lining the back of the eyeball which contains visual receptors (Mammalian Phenotype Ontology, MP_0001329)

Link: http://www.informatics.jax.org/searches/Phat.cgi?id=MP:0001329
Set type: phenotype
Association: gene-phenotype associations from phenotyping studies of knockout mice
Measurement: association by various assays depending on phenotype

Genes (7):
- SAV1 (salvador family WW domain containing protein 1)
- DSCAM (DS cell adhesion molecule)
- TGFB2 (transforming growth factor beta 2)
- APAF1 (apoptotic peptidase activating factor 1)
- OTX1 (orthodenticle homeobox 1)
- SOX2 (SRY-box transcription factor 2)
- RYBP (RING1 and YY1 binding protein)
